PD231420
Homo sapiens, Probes & Drugs

Targets (5):
- GAA (alpha glucosidase): biochemical pActivity 6.25
- HSD17B10 (hydroxysteroid 17-beta dehydrogenase 10): biochemical pActivity 4.5
- IMPA1 (inositol monophosphatase 1): biochemical pActivity 6.9
- KDM4E (lysine demethylase 4E): biochemical pActivity 4.55
- L3MBTL1 (L3MBTL histone methyl-lysine binding protein 1): biochemical pActivity 4.4
